Organism: Aspergillus nidulans FGSC A4
Source: Gene Ontology annotations
Aspect: biological process
Evidence codes: IEA electronic annotation

Genes annotated directly (2):
- ANIA_00802 (phosphatidate phosphatase PAH1): involved in, IEA
- sey1 (dynamin-like GTPase SEY1): involved in, IEA

Further genes annotated to more specific terms (15):
ANIA_04728, ANIA_03190, ANIA_02056, ANIA_06515, ANIA_09149, ANIA_01531, ANIA_01161, ANIA_00405, ANIA_01526, ANIA_05951, ANIA_06689, ANIA_04406, get3, ANIA_05625, get1

GO term: endoplasmic reticulum organization
A process that is carried out at the cellular level which results in the assembly, arrangement of constituent parts, or disassembly of the endoplasmic reticulum.
Identifier: GO:0007029
Synonyms: endoplasmic reticulum organisation; ER organisation
Parent terms: is a organelle organization; part of endomembrane system organization
Child terms with annotated genes: endoplasmic reticulum membrane fusion (1); protein insertion into ER membrane (10); endoplasmic reticulum inheritance (2); endoplasmic reticulum localization (1); endoplasmic reticulum tubular network organization (2); endoplasmic reticulum membrane organization (4)
